Organism: Homo sapiens
Source: GenCC gene-disease validity submissions

Genes (5):
- CRB1 (crumbs cell polarity complex component 1): definitive (autosomal recessive, G2P) PMID:26312378 PMID:29391521
- CRX (cone-rod homeobox): definitive (autosomal dominant, G2P) PMID:25270190 PMID:28945142
- CTNNA1 (catenin alpha 1): definitive (autosomal dominant, ClinGen) PMID:23487591 PMID:26691986
- GUCA1A (guanylate cyclase activator 1A): strong (autosomal dominant, G2P) PMID:28125083
- PRPH2 (peripherin 2): definitive (autosomal dominant, G2P)

Disease: hereditary macular dystrophy
Identifier: MONDO:0020242
